ZNF30 (zinc finger protein 30)
Homo sapiens, ChEA3 tissue library, urinary

Content: genes co-expressed with the factor in samples of this tissue

Co-expressed genes (300):
ZNF222, ZNF45, SMG8, ELL3, ZNF569, ZNF607, ZNF77, UBA2, ZNF227, AC084219.2, NUP88, ZNF146, NAE1, RFC3, NOL11, ZNF155, NDC1, RFX6, SLC25A17, DDX24, BLM, TSR1, RRP36, INTS14, CDK1,
NUP133, POLE2, TTK, PDCD2L, VRK1, POLR1B, ATP5MF-PTCD1, SCML1, TFAM, RNGTT, ELAC2, KIF23, BEND4, RABEP1, RIOK2, HASPIN, SLC35G1, TRIM9, TMPO, KPNB1, DEPDC1, FIGNL1, CCNC, CCDC138, KIF4A,
SLF1, FANCM, COCH, TXLNG, MASTL, KBTBD8, XPO5, MSH6, AARS2, LIN28B, MCM3, ELOVL4, MYBBP1A, VBP1, TAF5, EIF2B3, KLHL15, TRUB1, USP39, DDX20, WDCP, SLC35F1, FANCI, NOC3L, ORC3,
GTF3C3, TRAPPC13, MCMBP, EID2, ABCB7, KPNA2, GEMIN5, EFTUD2, IRS4, CUTC, HSPA4, NPTX1, DCLRE1A, WDR75, SCML2, ZNF18, DDX23, ZNF887P, LRR1, DARS2, GEMIN4, CKAP2, NOP2, FBXO28, SAAL1,
TMEM170B, GLMN, HDDC2, EXO1, NLE1, SRSF2, MCM6, KIF11, PIGW, ZNF749, BUB1B, BUB3, C10orf95, IGF2BP1, DNA2, ZUP1, MRM3, CSE1L, CDCA2, SAE1, ABCB10, PDCD11, FAM184A, DHX9, ZHX1-C8orf76,
NCAPG, XPOT, RP6-24A23.6, CCT7, GTF3C1, TOE1, ZBTB33, SUPT16H, NUP155, PCGF6, DSCC1, KIF20B, NSMCE4A, ZNF576, SENP3, EME1, IPO11, AEN, LBR, CCT3, TOP2A, WDHD1, TICRR, PDCD2, PARPBP,
DDIAS, ESPL1, SASS6, TARS1, DOLPP1, CDC6, CCT4, NKRF, DEPDC1B, SMC1A, PCYOX1L, EIF4G1, RAN, SRSF1, POLA1, TMEM74, PGBD1, ORC1, JADE3, PAX3, MARS1, TDG, NUP205, CCNB1, MSH2,
CTD-2583A14.10, LIN9, LINC02693, HEATR6, TWNK, MAD2L1, DHX40, ANAPC1, CHD8, SRPK1, CDC7, FANCB, USP28, KBTBD6, C1QBP, NCR3LG1, CCNA2, EIF3B, TCFL5, RAD51AP1, RNF8, LARS1, RPAP3, DLGAP5, PUS7,
CEP85, MAP3K7, ZNF416, TOP3A, TXNDC16, SLFN11, PSMC4, URB2, BUB1, RP11-746P2.3, GPR63, ZNF461, SLAIN1, TASOR2, PRC1, ALDH18A1, RBBP7, ZWILCH, CHML, CCDC117, MCM10, RFC5, NCAPD3, SP9, TYW2,
ELP1, CEBPG, UNG, NEDD1, ASNSD1, PPM1E, TBX18, EXOC2, FAXC, ZFP1, ZNF112, FXR2, NUP58, CCDC43, JPH1, RHOQP1, KIF20A, C6orf120, USP1, LAS1L, GTF3C4, ABCE1, UBR7, MAK16, CAD,
UTP18, ACLY, PDSS1, C5orf34, GFM2, NUP93, XRCC6, SUV39H2, RPF2, BCCIP, ZNF221, SYT9, ISL2, XRCC5, VDAC3, DTL, PRIM1, ZBTB39, WDR3, CCNJ, GTPBP4, YARS2, ZNF420, TCOF1, KIFBP,
GNPAT, PPP1CC, CCNE1, RASL10B, CCT5, CDC25C, PFAS, USP9X, PM20D2, ERCC6L, PPIL1, INTS9, PAF1, ZNF711, KIF7, CSTF2, SMIM13, RLIM, RP4-734P14.4, MCM7, LSM11, RRM1, CDCA7, CDC23, SYNCRIP
